Transcription factor: INSM2 (INSM transcriptional repressor 2)
Species: Homo sapiens
Database: ChEA3 tissue library, hematopoietic
Content: genes co-expressed with the factor in samples of this tissue

Co-expressed genes (300):
HMX1, SCRT2, NEFM, TFAP2B, INA, PCDHA8, PHF21B, SNAP91, TRIM67, L1CAM, NEFL, CNTFR, MAB21L1, STMN2, MAP2, PHYHIPL, NSG2, SLC18A3, MAB21L2, MARCHF11, CDK5R2, CELF3, ST8SIA2, CHGA, GRIA2,
CPLX2, CH17-140K24.5, TAGLN3, KIF5C, HRH3, TH, HAND2, GAP43, NRCAM, VIP, FAM163B, PHOX2B, MYCN, GNAO1, TPBGL, SHC3, RGS5, NMNAT2, SRRM3, XKR7, PHOX2A, SLITRK6, IGSF9B, PRPH, PCDHB6,
ELAVL4, VGF, LGR5, FAM167A, TBX3, FABP6, AC009336.19, ADAMTS19, NACAD, TLX2, SCRT1, SCGN, ADAMTS9, DPYSL4, DDC, RIMBP2, PRSS12, SYNPO2, PLPPR4, HOXD9, HOXD4, SYN2, CHST8, SNAP25, TUB,
CACNG7, PLPPR5, HOXD3, ANK2, UNC5B, PDZD4, RTL5, MEX3A, INSRR, LRRTM1, SFRP1, CHRM2, HOXC5, CEND1, SYT4, ATP1A3, RIMS4, FAIM2, PCDHA12, RBFOX2, HOXC8, PCDHB4, CNTN2, DCX, PCDHA11,
TBX2, DQX1, SCG2, KCNC1, HOXC4, CLVS2, RP11-656G20.1, CHRNB2, UCHL1, GAL3ST3, FEV, KLHL13, TMEM198, GRIN1, TUBB2B, DOK4, ODAM, ADAM23, KIF26B, GPR50, CRMP1, DPT, AC009014.3, KIF21A, B4GALNT1,
JPH4, LRRC4B, ACTL6B, TCEAL7, SLC6A15, RAI2, TMEM151B, PFN2, RP11-415I12.2, NKAIN1, PDIA2, COL22A1, ESRRG, CCND1, HOXD8, FAM222A, OR5AO1P, PCDHAC2, PCDHA2, C14orf132, ASCL1, MLLT11, ELAVL3, MTUS1, CRABP2,
CBLN1, KCNJ8, IGFBPL1, UNC5C, RET, VAX2, GPRIN1, OLFM2, MARK1, TWIST1, CACNG4, KIAA0408, CNTN1, EML5, PTN, SCG5, MACROH2A2, HR, PRSS3, UNC5A, MAP1B, PCDHGC4, PTPRN, TBX20, PCDHGC3,
GATA3, SEZ6L2, POPDC3, DCHS1, GULP1, ISL1, HCN2, CPE, CSRNP3, ATP2B3, CAMSAP2, KCNQ2, TRIO, NES, ZNF536, XPR1, RASL11B, NCAM1, TRIL, WI2-2221J1.1, ABCD2, PCDHB10, RP11-703I16.2, DGKI, RP3-403A15.5,
SCARF2, KIF3C, TEAD1, SMAD9, NCS1, CDH24, TUBB3, BCHE, TCAF1, TTBK1, DKK1, KIF26A, AC023274.6, RP11-359E7.3, GNG4, FERMT2, GDAP1L1, DAB2IP, B4GALNT4, TMEM178B, ALCAM, GREM1, FAM163A, MSANTD3-TMEFF1, KRTAP5-2,
ARHGEF25, NYAP1, CCDC89, CAMKV, CEP44, STOX2, RTN1, VANGL2, ADGRL1, EDNRA, RNF112, IL13RA2, CHRNA3, CXXC4, MTCL3, ENPP2, SCG3, GALNT13, NPY2R, MYO1B, RBP1, CCDC3, TAFA5, NSG1, KCTD16,
PCDHA1, DPYSL5, DBN1, HSPA12A, SEMA6D, RP11-834C11.12, ANTXR1, MXRA7, ABCA3, MAP6, TBX22, DDR2, RAB3A, CADM1, HMGCLL1, ADAM22, PTMS, PCDHA14, IGFBP5, TRAM1L1, FDCSP, TMEM108, SEZ6L, GAL, SPRY4,
HPCAL4, SYT1, CTXN2, OGDHL, RGS4, PGAP1, C1QL4, NETO2, GRM8, SEPTIN3, ENO1P2, EEF1A2, HEY1, TM4SF4, PRIMA1, EMILIN1, ATCAY, PPM1E, UNC13A, GFRA2, PLEKHA6, KB-1269D1.8, PRELID1P2, SYN1, YWHAQ
